Organism: Homo sapiens
Source: Probes & Drugs

Targets (41):
- KDR (kinase insert domain receptor): covalent
- NEK2 (NIMA related kinase 2): covalent
- JAK2 (Janus kinase 2): covalent
- JAK1 (Janus kinase 1): covalent
- ABL2 (ABL proto-oncogene 2, non-receptor tyrosine kinase): covalent
- LYN (LYN proto-oncogene, Src family tyrosine kinase): covalent; biochemical pActivity 6.32; cellular pActivity 6.33
- AKT1 (AKT serine/threonine kinase 1): covalent
- MAPK1 (mitogen-activated protein kinase 1): covalent
- BMX (BMX non-receptor tyrosine kinase): covalent; biochemical pActivity 8.82
- PDGFRA (platelet derived growth factor receptor alpha): covalent
- BTK (Bruton tyrosine kinase): covalent; biochemical pActivity 8.6; cellular pActivity 8.71
- PDGFRB (platelet derived growth factor receptor beta): covalent
- ITK (IL2 inducible T cell kinase): inhibitor; covalent
- RET (ret proto-oncogene): covalent
- MET (MET proto-oncogene, receptor tyrosine kinase): covalent
- FER (FER tyrosine kinase): covalent
- ERBB2 (erb-b2 receptor tyrosine kinase 2): covalent
- EGFR (epidermal growth factor receptor): covalent; biochemical pActivity 7.76
- LCK (LCK proto-oncogene, Src family tyrosine kinase): covalent; biochemical pActivity 6.12; cellular pActivity 6.12
- FLT1 (fms related receptor tyrosine kinase 1): covalent
- PKN1 (protein kinase N1): covalent
- ERBB4 (erb-b2 receptor tyrosine kinase 4): covalent; biochemical pActivity 7.36
- MAPK10 (mitogen-activated protein kinase 10): covalent
- MAPK9 (mitogen-activated protein kinase 9): covalent
- INSR (insulin receptor): covalent
- MAPK8 (mitogen-activated protein kinase 8): covalent
- SRC (SRC proto-oncogene, non-receptor tyrosine kinase): covalent; biochemical pActivity 6.8; cellular pActivity 6.8
- BRAF (B-Raf proto-oncogene, serine/threonine kinase): covalent
- MAPK14 (mitogen-activated protein kinase 14): covalent
- EPHA8 (EPH receptor A8): covalent; biochemical pActivity 6.36
- ABL1 (ABL proto-oncogene 1, non-receptor tyrosine kinase): covalent; biochemical pActivity 6.96
- FRK (fyn related Src family tyrosine kinase): biochemical pActivity 6.21
- FLT3 (fms related receptor tyrosine kinase 3): covalent
- FLT4 (fms related receptor tyrosine kinase 4): covalent
- JAK3 (Janus kinase 3): covalent
- GSK3B (glycogen synthase kinase 3 beta): covalent
- PRKACA (protein kinase cAMP-activated catalytic subunit alpha): covalent
- BLK (BLK proto-oncogene, Src family tyrosine kinase): covalent; biochemical pActivity 7.8
- EPHB3 (EPH receptor B3): biochemical pActivity 6.46
- FYN (FYN proto-oncogene, Src family tyrosine kinase): biochemical pActivity 6.05
- PTK2 (protein tyrosine kinase 2): covalent

Compound: PD135148
